Lhr (Lethal hybrid rescue)
Drosophila melanogaster, TFLink, small- and large-scale evidence

Targets (5):
Tsp42Ed, pan, PolQ, Tsp42Ee, ey
